Set: TG(22:5(4Z,7Z,10Z,13Z,16Z)/22:0/22:5(7Z,10Z,13Z,16Z,19Z))
Species: Homo sapiens
Database: Harmonizome dataset HMDB Metabolites of Enzymes
Link: http://www.hmdb.ca/metabolites/HMDB54954
Set type: metabolite
Association: protein-metabolite associations by manual literature curation
Measurement: association by literature curation

Genes (34):
APOA5, CPT1B, PNLIP, LIPF, APOE, LIPG, MOGAT2, CES1, P4HB, CD36, APOB, MTTP, PNPLA3, MGLL, PNLIPRP2, MOGAT3, CEL, APOA1, PNLIPRP1, CETP, CPT2, DGAT1, SLC27A1, APOC3, APOA4,
LIPC, PLB1, CPT1A, DGAT2, LIPE, LIPA, PNPLA4, LPL, MOGAT1
